Organism: Homo sapiens
Source: Harmonizome dataset HMDB Metabolites of Enzymes
Set type: metabolite
Association: protein-metabolite associations by manual literature curation
Measurement: association by literature curation

Genes (34):
- APOA1 (apolipoprotein A1)
- APOA4 (apolipoprotein A4)
- APOA5 (apolipoprotein A5)
- APOB (apolipoprotein B)
- APOC3 (apolipoprotein C3)
- APOE (apolipoprotein E)
- CD36 (CD36 molecule (CD36 blood group))
- CEL (carboxyl ester lipase)
- CES1 (carboxylesterase 1)
- CETP (cholesteryl ester transfer protein)
- CPT1A (carnitine palmitoyltransferase 1A)
- CPT1B (carnitine palmitoyltransferase 1B)
- CPT2 (carnitine palmitoyltransferase 2)
- DGAT1 (diacylglycerol O-acyltransferase 1)
- DGAT2 (diacylglycerol O-acyltransferase 2)
- LIPA (lipase A, lysosomal acid type)
- LIPC (lipase C, hepatic type)
- LIPE (lipase E, hormone sensitive type)
- LIPF (lipase F, gastric type)
- LIPG (lipase G, endothelial type)
- LPL (lipoprotein lipase)
- MGLL (monoglyceride lipase)
- MOGAT1 (monoacylglycerol O-acyltransferase 1)
- MOGAT2 (monoacylglycerol O-acyltransferase 2)
- MOGAT3 (monoacylglycerol O-acyltransferase 3)
- MTTP (microsomal triglyceride transfer protein)
- P4HB (prolyl 4-hydroxylase subunit beta)
- PLB1 (phospholipase B1)
- PNLIP (pancreatic lipase)
- PNLIPRP1 (pancreatic lipase related protein 1)
- PNLIPRP2 (pancreatic lipase related protein 2 (gene/pseudogene))
- PNPLA3 (patatin like domain 3, 1-acylglycerol-3-phosphate O-acyltransferase)
- PNPLA4 (patatin like domain 4, phospholipase and triacylglycerol lipase)
- SLC27A1 (solute carrier family 27 member 1)

Gene set: TG(18:0/18:3(9Z,12Z,15Z)/22:5(7Z,10Z,13Z,16Z,19Z))
Link: http://www.hmdb.ca/metabolites/HMDB45313
